# MAP3K7CL

Organism: Homo sapiens
Source: miEAA, miRTarBase mature

microRNAs (1):
- hsa-miR-124-3p
